Organism: Gallus gallus
Source: Gene Ontology annotations
Aspect: biological process
Evidence codes: IEA electronic annotation

Genes annotated directly (1):
- PPP1R36 (protein phosphatase 1 regulatory subunit 36): involved in, IEA

GO term: positive regulation of pro-T cell differentiation
Any process that activates or increases the frequency, rate or extent of pro-T cell differentiation.
Identifier: GO:2000176
Synonyms: positive regulation of pro-T lymphocyte differentiation
Parent terms: is a positive regulation of T cell differentiation; is a positive regulation of lymphoid progenitor cell differentiation; is a regulation of pro-T cell differentiation
Regulates: positively regulates pro-T cell differentiation
